GO term: propionyl-CoA metabolic process
Species: Xenopus laevis
Database: Gene Ontology annotations
Description: The chemical reactions and pathways involving propionyl-CoA.
Identifier: GO:1902858
Synonyms: propionyl-CoA metabolism
Parent terms: is a fatty-acyl-CoA metabolic process
Aspect: biological process
Evidence codes: ISS sequence or structural similarity

Genes annotated directly (1):
- nudt19.L (nudix hydrolase 19 L homeolog): acts upstream of or within, ISS
